triacylglycerol lipase activity
Pseudomonas aeruginosa PAO1, Gene Ontology annotations

Catalysis of the reaction: a triacylglycerol + H2O = a diacylglycerol + a fatty acid + H+.

Identifier: GO:0004806
Synonyms: TAG activity; triglyceride lipase activity
Parent terms: is a lipase activity; is a carboxylic ester hydrolase activity
Aspect: molecular function
Evidence codes: IBA biological aspect of ancestor; IEA electronic annotation

Genes annotated directly (4):
- lipA (lactonizing lipase): enables, IEA
- PA2098 (esterase): enables, IBA
- PA3586 (hydrolase): enables, IBA
- phaD (poly(3-hydroxyalkanoic acid) depolymerase): enables, IBA
